Organism: Homo sapiens
Source: Harmonizome dataset HPO Gene-Disease Associations
Set type: phenotype
Association: gene-phenotype associations by mapping disease genes to disease phenotypes
Measurement: association by data aggregation

Genes (44):
- ACVRL1 (activin A receptor like type 1)
- AGGF1 (angiogenic factor with G-patch and FHA domains 1)
- AKT1 (AKT serine/threonine kinase 1)
- C4A (complement C4A (Chido/Rodgers blood group))
- CBS (cystathionine beta-synthase)
- CTLA4 (cytotoxic T-lymphocyte associated protein 4)
- ENG (endoglin)
- F2 (coagulation factor II, thrombin)
- GDF2 (growth differentiation factor 2)
- GNAQ (G protein subunit alpha q)
- HLA-B (major histocompatibility complex, class I, B)
- HLA-DPB1 (major histocompatibility complex, class II, DP beta 1)
- IL10 (interleukin 10)
- IL12RB2 (interleukin 12 receptor subunit beta 2)
- IL23R (interleukin 23 receptor)
- KCNJ5 (potassium inwardly rectifying channel subfamily J member 5)
- MEFV (MEFV innate immunity regulator, pyrin)
- MT-CO1 (mitochondrially encoded cytochrome c oxidase I)
- MT-CO2 (mitochondrially encoded cytochrome c oxidase II)
- MT-CO3 (mitochondrially encoded cytochrome c oxidase III)
- MT-ND1 (mitochondrially encoded NADH dehydrogenase 1)
- MT-ND4 (mitochondrially encoded NADH dehydrogenase 4)
- MT-ND5 (mitochondrially encoded NADH dehydrogenase 5)
- MT-ND6 (mitochondrially encoded NADH dehydrogenase 6)
- MT-TF (mitochondrially encoded tRNA phenylalanine)
- MT-TH (mitochondrially encoded tRNA histidine)
- MT-TL1 (mitochondrially encoded tRNA leucine 1 (UUA/G))
- MT-TQ (mitochondrially encoded tRNA glutamine)
- MT-TS1 (mitochondrially encoded tRNA serine 1 (UCN))
- MT-TS2 (mitochondrially encoded tRNA serine 2 (AGU/C))
- MT-TW (mitochondrially encoded tRNA tryptophan)
- NOD2 (nucleotide binding oligomerization domain containing 2)
- PLP1 (proteolipid protein 1)
- PROC (protein C, inactivator of coagulation factors Va and VIIIa)
- PROS1 (protein S)
- PRTN3 (proteinase 3)
- PTEN (phosphatase and tensin homolog)
- PTPN22 (protein tyrosine phosphatase non-receptor type 22)
- SERPINC1 (serpin family C member 1)
- SMAD4 (SMAD family member 4)
- STAT4 (signal transducer and activator of transcription 4)
- TLR4 (toll like receptor 4)
- WAS (WASP actin nucleation promoting factor)
- WIPF1 (WAS/WASL interacting protein family member 1)

Gene list: pulmonary embolism
An artery disease characterized by a blockage of the main artery of the lung or one of its branches by a substance that has travelled from elsewhere in the body, e.g. a blood clot. (Human Disease Ontology, DOID_9477)
Link: http://compbio.charite.de/hpoweb/showterm?id=HP:0002204
